increased thymus weight
Rattus norvegicus, Rat Genome Database, Mammalian Phenotype annotations

greater than average weight of the primary lymphoid organ that is required for maturation of T cells

Identifier: MP:0004955
Parent terms: is a enlarged thymus; is a abnormal thymus weight

Genes whose perturbation gives this phenotype (2):
- Cdkn1b (cyclin-dependent kinase inhibitor 1B): PMID:30893315
- Tmem67 (transmembrane protein 67): PMID:15052665
